Organism: Homo sapiens
Source: GTRD 20.06 (part 6 of 10)
Method: at least one ChIP-seq meta-cluster of the factor in the promoter, -1000 to +100 bp from the transcription start site

Bound genes, continued:
PALM2AKAP2, ANKRA2, ENSG00000271779, ABTB2, CES2, TGFA, ENSG00000201423, IQCB1, SLTM, AC103808.5, SERTM1, POC1A, NR1D2, POLD2, RB1, ENSG00000266575, NDUFB4P1, EPHA4, ENSG00000264443, AC127496.5, SHC1, BAZ2B, CDYL, NAA40, CADM3,
CDC50A, MALT1, RNA5SP393, LINC02068, CDKL2, CIRBP, ENSG00000277718, LINC01010, ZFYVE27, TRERF1, NDUFB1, ENSG00000206832, HMX1, ITGB6, MRTFB, CNIH3, AC104982.2, AC074044.1, SPRTN, DCDC2B, KLF17, TRAPPC11, WIPI2, ACAD9, MFAP1,
AHRR, MSL3, ENTREP2, RPAP1, GSR, GATA2, PCSK1N, TMCC2, ENSG00000213076, TLCD2, AC110023.1, PC, CTSZ, AL136368.1, SFN, LOC100419700, PSME2P3, CFAP44, RGS10, GET3, AC093424.1, ATP8B2, AC010336.1, RN7SKP284, LOC729654,
CAV2-DT, EFHC2, BMP1, MIR4422HG, LOC101928516, ENSG00000232874, HNRNPA1P21, LOC284798, PAPOLG, CCDC88C-DT, ENSG00000227077, KDM2A, ENSG00000254027, AC074135.1, TPD52, ABCD3, SPHK1, SLU7, ENSG00000267314, ENSG00000273259, TMEM184C, RRM2, WASF3, SOCS2, AKR1D1,
TMEM250, ETV3, ENSG00000224834, STT3B, AL096828.1, ENSG00000180867, KCNA6-AS1, AC110285.6, SELENOT, RAD17, ENSG00000248409, FSD1L, ENSG00000229388, HDAC11, RN7SL466P, RPL13AP17, ENSG00000279579, STX12, IRX4, MYL6B, SPCS3, TAB3, RETSAT, ENSG00000283577, LOC124901165,
BCRP3, NRF1, RPL18P11, HSPBAP1, ENSG00000257514, RXRB, TAMALIN, AGA, AGRN, SEMA3C, LTN1, CLK4, AC025575.2, LCN15, ENSG00000234283, SUB1, SNRNP200, BCKDHB, LSR, PDE4DIPP6, BUB1, SEC23A-AS1, HSPB7, PCSK6, SYNJ1,
GLRA1, ENSG00000175170, TERF2, RNU6ATAC19P, GCGR, PHKA1, ENSG00000260018, LINC00334, SVEP1, ENSG00000237458, MDGA2, ERICH6B, P3H4, AL391834.2, MIR5696, ENSG00000231988, DNAJB3, IFT74, OAS3, ENSG00000237775, ENSG00000262708, RNU6-1028P, NOL7, LINC02800, HLA-F-AS1,
ENSG00000280270, TWIST2, SYK, DACT1, MBNL1-AS1, RGS9, IGLV1-51, ENSG00000258038, IREB2, CIMIP1, ENSG00000231130, KRTAP2-5P, HECTD3, ANAPC15, NOL11, HACL2, ENSG00000229140, A1BG-AS1, AC067751.1, CDK14, SNORA31B, AC034187.1, COPB1, APOBEC3F, CHD4,
MRPL4, ZFYVE26, SLCO3A1, AC242426.3, HIC1, VPS37A, HOXB4, ATP8B1-AS1, ENSG00000227840, CNN3, SLC52A2, DYNLT4, CATSPERB, RAC1, AC092941.1, CTBP1-DT, CLIP3, CCNO-DT, TPCN1, CISD3, SFTPD, FAM131A, TMEM171, PHF24, ENSG00000214761,
NAA10, TP53TG5, SOBP, AC021818.1, HYAL2, PKP2, AC073508.3, GJA1, RPS18P7, ENSG00000106540, TSPAN14, ENSG00000259929, FADS2, AHDC1, SETMAR, AGPAT5, PSMD12, MIR4537, AC093904.1, ZNF606, AC012363.1, SETDB1, ENSG00000270090, ZFP90, ENSG00000280134,
ENSG00000236153, PCDHB14, AC022167.2, TGS1, FAM187B, PA2G4, ADGRG6, AC012358.3, AC090340.1, AC087388.1, SWI5, PITHD1, ENSG00000279122, ENSG00000093100, HMMR, IPO8, AC004706.1, ZNF506, MLLT6, LINC02212, ASS1, CMTM3, DIS3L-AS1, SCRIB, IL2RG,
TMEM8B, TPSP1, AL157400.3, MIR6126, TAB1, C1orf220, ENSG00000249372, SNHG5, ENSG00000259404, DGKH, GAS6-DT, CRB3, FAM161A, DGKZ, PIN4, NOP35P1, SDHAF1, WDR72, SLC60A2, RC3H2, LOC105370792, IPPK, EID2, BMS1P1, METTL23,
AL627230.4, LGALS7, HECW2, PFDN2, MIX23, PFN4, NME4, TIMM50, TIGD3, ZNF185, EBP, CTCF, AC073486.1, TMEM168, AACSP1, ENSG00000226840, ZNF566-AS1, TIMM10, AC087893.2, ENSG00000241640, CRYGC, LINC01393, ZNF317, LMNTD2-AS1, LDAH,
IGLV9-49, ENSG00000226965, BORCS7, FAT3, LOH12CR2, CRIP3, METTL14, FYB1, ENSG00000260082, DLST, ATRNL1, MIR7845, LAMC1, CHORDC1, NMU, RHBDD1, TUBD1, AC096711.2, ENSG00000278029, ENSG00000251537, SCN8A, NUDT16L1, RNU6-759P, CCNH, MIR3913-1,
GUCA2A, AP005432.2, TOP1MT, DUSP22, SUGCT, SPATA22, POM121L12, LOC100422528, ENSG00000224388, ENSG00000229792, CPT1A, MSS51, ENSG00000279775, ENSG00000235513, ENSG00000260812, AC245884.8, ENSG00000225407, ORC1, MIR4650-2, BIVM, GTF2E2, SPPL2A, TMEM126B, KCNF1, RN7SL431P,
ENSG00000220960, RFX8, ENSG00000272647, CHSY1, ENSG00000242735, ENSG00000270912, BEST3, ENSG00000256292, TEX14, ENSG00000252409, UGT8, RN7SL36P, AC011389.2, NDUFAF2, RPS23P5, PJA2, ABCG1, CACNG8, AZU1P1, AC113189.1, ADD3, KNSTRN, ENSG00000231162, CBLN2, ENSG00000233805,
CKAP4, CAMKK1, MARK2P5, COIL, ENSG00000267383, DMD, PROKR1, WDR17, NUP43, ENSG00000250705, CMTM5, RPLP2, ENSG00000264029, MAN2A1, LOC101929488, PRELID2, MT1F, ARMCX3, CLIP1, ETFA, ENSG00000205622, MIR210, ENSG00000272710, EIF2S3, WASHC5,
AC100778.2, PPP6R1, SLC39A10, ZNF311, PRPF19, OARD1, ACTR6, RPL7AP60, DCDC2, DIO3OS, CYB5R5, ENSG00000167774, FANCA, INMT, SACS-AS1, KIAA2013P1, AC079801.1, ENSG00000269139, SDC2, FTHL17, LINC01625, CLEC12B, AC007656.2, PCDH8, AC007029.1,
TRAPPC13, CD274, LINC02762, LINC01619, POLR3D, TMEM274P, SOS2, ENSG00000254673, CACTIN, POGLUT1, ENSG00000223528, DACT3-AS1, ENSG00000267598, AL137784.2, APBB3, FSTL4, CIBAR1, TMEM63C, TMEM266, EIF2S1, RNVU1-2A, NDP, AL158817.1, ENSG00000271430, BACE1,
STARD13-AS, CACNG7, SNORA17B, TARS3, PCP4L1, SH3BP2, PDGFC, AMOTL1, ENSG00000227508, ENSG00000226580, COL18A1, ENSG00000262619, ENSG00000250538, LOC105372725, ADM, COMMD2, MYL3, ENSG00000124224, SPIN2A, C1RL-AS1, NOS1AP, CXXC1, AC134349.1, LINC00174, DUX4L34,
MYLIP, LINC03227, RAI1, STX10, FBXW4P1, CD4, SCN2A, UBL7, TANGO2, ACTN3, AC092811.1, ZBTB21, USP28, KLHL8, CSF1, RPL19P14, TRIM26, TLE2, AC066612.2, HDC, ARHGEF4, APIP, MIR196A2, HPSE2, CACNA1H,
ENSG00000226478, PARVA, ZNF148, SEPTIN6, PARP14, DHX15, CYTH1, IGLJ5, AL035250.2, LRRN3, ENSG00000259775, HADH, STPG4, ENSG00000253100, ZNF431, HNRNPA1P70, ENSG00000215483, HNRNPUL2, A1BG, ENSG00000252139, CYBA, KRTCAP3, SERPINB1, SNORD48, LINC01635,
LINC01257, AC242988.1, NCOA4, PAK5, CFLAR, TRIM37, STXBP5L, ENSG00000244239, HM13-IT1, PIM1, GOLGA3, PNPT1, RNA5SP432, PDE7B, ENSG00000272455, RASL11A, ENSG00000267852, UNC13D, RABGAP1L, LPCAT3, PRKAA2, SIRAL1, ENSG00000258253, LINC01989, ZNF20,
CHCHD10, ENSG00000249773, AL121988.1, ZNF225, ENSG00000262950, HDAC8, ENSG00000154874, ITGA9, ENSG00000214549, PLPP5, RCCD1, KPNA7, OPRL1, PTCRA, TPCN2, ZNF565, C14orf119, KIAA1958, AC104072.1, ENSG00000229365, GLUD1, PDIK1L, CLCNKA, AP005482.2, GDF11,
SLC15A4, SESN3, EXOC3, LAS1L, ENSG00000265574, EIF4E3, NUAK2, SMARCAL1, CCDC172, ZNF677, AP4M1, CNBP, GALNT8, SNHG17, LARP1B, NUCB2, SLC25A5-AS1, RNPC3-DT, PRO1804, CATSPERG, LINC01278, SMO, LOC107986837, SORT1, S1PR4,
PRKAR2A, FUCA2, PYGO2, ENSG00000226944, AL589765.4, HIGD2B, AP5S1, SP9, ENSG00000260702, SPOCK2, IGF2BP3, MIR5087, AQP5-AS1, KATNAL2, NECAP1, ENSG00000275294, POPDC1-AS1, VMA12, CRK, UBE2D3, GPBP1L1, PLEKHG1, NKX2-2, SNORA51, FBXO38,
ENSG00000257512, LOC100133252, LTAP1, PCDHGA9, CYMP-AS1, DNAH5, CIROZ, PABPC1, GNG5, SPIRE2, AGO1, MT-TM, SEPTIN3, LINC02985, MRPS34, EPM2A, ANXA8, GSAP, TNFRSF8, AP000350.5, ENSG00000226539, LOC105372126, PNKP, DLX2-DT, EHD3,
ESRRA, NR2E3, ZNF346, GBGT1, MIR4710, ENSG00000261471, CYSTM1, MDP1, CCDC92, SPG11, CCR5, MT1B, LINC02145, ENSG00000251549, TMED5, RPL8P4, AC005277.1, CYP1A2, MOCS2, ENSG00000264435, PENK-AS1, AL118558.3, RNU4-89P, ENSG00000217786, TNIP2,
CCDC28A-AS1, AC244453.2, ENSG00000233747, WHSC1L2P, VWFP1, DNAJC30, ENSG00000261299, SETD5, CLTC, ENSG00000243225, TTLL9, KCNIP2, PHKG2, LINC00870, PDCD2L, KNDC1, UCK2, MT-TG, GNB4, GAK, YPEL5, MIRLET7IHG, AC239799.1, ENSG00000254786, LINC01484,
H2BW2, SNORA2A, RPL21P43, RPL23AP11, LOC124902076, DDIT4L-AS1, PSMA3, ARL3, PLA2G1B, ERCC1, KLHL25P1, CCNP, SEPHS1P6, GAN, DYNC2I1, SLC25A10, RTN4RL1, C19orf38, OSGEPL1-AS1, ANKHD1, AC005921.2, ENSG00000229032, RN7SL325P, TRDMT1, USP51,
RPP21, DZANK1, ACTG1P25, CNTNAP3, LACTB2, ZNF333, RAB3A, SMAD7, ADGRG1, MIR210HG, AL139412.1, CFLAR-AS1, TSNAX-DISC1, SAMMSON, ENSG00000283518, AC008687.2, YJU2B, TFAM, MKRN1, RPS15AP23, PNPLA7, LRP2BP, LINC02112, AC111170.2, MTUS1-DT,
IGSF11, LPAR3, VIM-AS1, C5, CELF4, LINC02889, ENSG00000255700, RAG1, NR2F2, PIGF, WDR76, MLPH, ANKEF1, PSRC1, ENSG00000258653, DUSP3, RPL18AP15, TAC1, AP000777.2, ENSG00000276784, ENSG00000260924, CSF3R, RN7SL3, XAGE-4, CASQ2,
FLJ13224, ENSG00000276058, LOC101927344, BUB3, ENSG00000237804, GABARAPL1, KIF1C, NEU2, BMP7, XPA, TTLL7, LARGE1-AS1, INKA2, SAXO5, AC073487.1, AC005342.2, TUBB1, ZNF22, ZFP30, KBTBD3, FSIP2, LINC02671, C6orf47, ENSG00000271741, AC090948.2,
MIR199A2, AC104985.2, DCHS2, PELP1, ERO1B, PRH1-PRR4, PGBD2, AC083801.2, MIA2, DNAJB5-DT, SH3GL1, RPL37A-DT, COPS8, LRRC8A, PPP1R12C, PKD2L2, FOXRED1, CASTOR3P, LSM10, SKP1, UBXN7-AS1, TACC3, LMO1, NRTN, GOT2P6,
AC132872.3, LRRC24, SRSF8, RPL13P, ENSG00000254553, UVSSA, ENSG00000225446, AGAP3, LASP1, RELL2, TM9SF3, ANGPTL3, ENSG00000257830, TRAT1, SH3GLB2, HCN1, OTULIN-DT, SLC25A19, NQO2, VPS29, AL133297.1, CCDC81, ENSG00000231856, ENSG00000261423, CWC27,
SAMD11, LOC124906209, KLRC2, ZNF417, NR2F1-AS1, RPLP0P12, XBP1, GTF3C3, SLC38A12, FLRT2, USP46, MINAR1, RF02164, LOC100129434, EPHB1, CCDC42, IL20RB, COX6CP7, WNT2, EZR, NBPF19, DDX11L10, CD180, GLB1, GPR89P,
PMS1, ENSG00000279269, LINC01852, PDE4DIP, SOX30, TERT, EDN1, LOC105377329, ENSG00000271290, HTR7P1, NDUFB8, LTA4H, SLC25A28, CARD14, MAP7-AS1, ENSG00000271013, RNFT2, ELP5, CUTC, LONP2, SUMO2, NFYC, MHENCR, ATF7IP, COMT,
ENSG00000234008, TIGD5, SGCE, IL32, CORIN, TRIAP1, NUDT3, BICDL1, UBIAD1, DNAAF4-CCPG1, ZSWIM8, FLII, LINC01227, TTF2, ENSG00000235361, LMNB1-DT, CYP4F36P, TMEM116, NDUFV2, ENSG00000188707, SLIT3, EVC, PALMD, OTUD7A, COX11,
ENSG00000253390, SYDE1, MRPS16P3, ENSG00000274197, MIR2113HG, LINC02210, PPP1R12A-AS1, AC004870.4, TNFAIP8, CZIB, HIST2H2AA4, SLAMF7, NF1, PRKCH, AC087164.1, AL353708.1, DLG1-AS1, DTL, RNU1-38P, ZNF181, ENSG00000253395, ENSG00000259084, C2orf48, MIR604, AC091271.1,
AC010333.3, AC005746.2, ENSG00000283142, CMTR1, HGF, POLR2I, SCAT2, AC092295.1, TMEM183AP2, FOXN3, ENSG00000242849, HDHD5, ERBB2, CEP83, RASA2, KLHDC4, FAM131B-AS2, NAA80, AC104964.2, LINC01159, TUFM, PLOD1, SPAST, AL133372.2, MEIS3,
ENSG00000276141, TMCO4, ENSG00000261071, IFRD1, AC026369.2, ENSG00000213204, NELFE, THOC1, ARHGAP11B-DT, PRRC2B, TRAM1, AC093732.1, AC092119.3, SLC60A1, AC104564.2, NCF2, AC107980.1, FBLIM1, REL, ENSG00000229399, TMEM150C, SNORD101, AC092590.1, MTIF3, BSG,
BAK1, HLA-F, ZFP36, LOC124906339, NISCH, ATP6V0A1, HECTD4, C14orf180, CDHR3, MED22, UBE2V2, AL137246.2, KITLG, AC004528.2, AC012456.2, ENSG00000214301, P4HA2, RIPK1, TACO1, CIT, PIMREG, LINC02323, UBR7, SLC38A4-AS1, ERAP1,
AHR, ETV7, IQGAP3, PUM3, RNU6-883P, ENSG00000184414, LRRC38, CCDC92B, ENSG00000254569, C9orf40, C4orf51, SPMAP2L, ENSG00000271216, PRRX1, ENSG00000231409, TRBV19, CDC42EP2, RNU6-993P, ENSG00000232743, IQUB, PKIB, SLC27A3, FEM1A, EAF1, MAGI1-IT1,
AC069213.1, BTN3A2, ENSG00000258311, ENSG00000258633, ENSG00000236686, ZEB2-AS1, RIOK2, ENSG00000233691, ARSG, ENSG00000235316, CCDC69, SSX2IP, AC104623.1, TRUB2, ENSG00000272677, MRPL51, MS4A15, CDKN2A, MIR5191, SNORD113-3, LINC01732, VSIG4, AC103691.2, ZNF177, ENSG00000268975,
GPR101, EPN2, CXCL16, ENSG00000250979, NOD1, ENSG00000273272, PFKFB3-AS1, FBXO32, ANP32B, RBP7, ASAP3, ENSG00000248127, ITK, AC009318.3, PFKFB2, ENSG00000225238, PDZD2, ENSG00000279243, PRDM16-DT, CIAO2B, NSMCE1-DT, ZNF438, SCDAL, ENSG00000257497, WDR55,
AC087627.1, AL138966.2, DLC1, NUP98, AC113398.2, ENSG00000230182, AC015853.2, ENSG00000277755, TXLNA, AC104316.2, ENSG00000261800, SPECC1L-ADORA2A, PCDHA4, GLRA3, ENSG00000235151, RPL7P57, CHMP2B, ENSG00000230952, FAM219B, AL359237.1, LGI2, POLD3, CBLL1, DNAJC8, FBXL7,
AC007922.3, TLE3, NDFIP1, SLC25A23, SNORD41, ZFYVE21, SMARCAD1, IQCH, NPY1R, MAG, STON1-GTF2A1L, STK39, SLC44A3, ALDH3B1, NBR1, CAMK2A, AC092920.1, RNU6-784P, COQ5, ENSG00000213885, AC119427.1, SDCBP2P1, MRPL50, ACAD8, CFAP119,
MTF1, RNVU1-26, DMBX1, PCDHAC2, RHEBL1, GNPNAT1, RIMKLB, FAM217B, ENSG00000259827, AC073263.1, SP4, NPM2, PRKG1-AS1, RPS12P2, AC099509.2, MBOAT2, DIRC3, VAV3, KLK13, SLC16A10, FEN1, IGHVII-49-1, WSPAR, ADPRHL1, ENSG00000256643,
MAZ, OGFOD3, KLHL18, LOC645967, LOC124900886, NOTCH1, ENSG00000268797, ENSG00000256708, PBDC1, RNU6-1284P, BMP2K-DT, ENSG00000271418, FBXL3, ZNF234, CAPZA1, MTCO1P3, CSMD3, AC074194.1, PBX1, TMEM205, GPHN, VPS18, LINC01305, TMEM179, ENSG00000226133,
MAP2K6, AGPAT3, AC114730.2, GBP5, CHPT1, FNDC1-AS1, ZNF251, LINC02265, ULBP2, CENPP, KCNN3, NET1, AP001063.1, C9orf78P2, PRRT1, GDF5, RAPH1, SMIM29, DYNLT1, SREK1, BEX4, TENM3, ENSG00000236121, PNCK, SLC37A1,
MTARC1, LINC02623, ENSG00000250600, MED9, STARD4, ARFGAP1, ENTREP3, VIM, R3HCC1, ANKRD17, SNORD18A, ENSG00000236540, ENSG00000227008, CDC42SE1, RNU6-199P, MPPED1, GSTO2, ZNF517, SAA4, DNM1, FOXM1, TPD52L3, ENSG00000258503, AC243829.1, SERPINF2,
RAMAC, LOC105375851, AC130371.2, AP003559.1, ZNF511-PRAP1, ENSG00000157021, PPP1R13B, ATP8B5P, AL133343.1, AL358790.1, AC145207.1, FGFR3P6, MIR373, ENSG00000260285, ENSG00000228962, LINC00850, ENSG00000281311, PTK2, ECRG4, ENSG00000228158, USP24, SOWAHD, HOXA-AS3, LOC105372753, ENSG00000232555,
GRIPAP1, AC026391.1, MBL1P, PRND, SPATA13-AS1, HMGXB3, F5, CERS1, ENSG00000229749, LINC02181, VPS9D1-AS1, RORB, LINC01950, PLTP, HDAC4-AS1, Z98752.4, CRTC3, ENSG00000229204, AC084291.1, ENSG00000228252, RNU6-951P, SELENON, MIR6881, AC005779.1, MRPL55,
CD19, PSMC3, SEL1L3, GPX8, AC034198.2, KLHL6-AS1, ENSG00000283451, ITPK1, ENSG00000223813, ENSG00000259088, MAD2L1, ARFGEF2, NDUFB11, MRPS28, CCNDBP1, ARMC3, ASAH1, ZNF253, GREM2, ZBTB7C, ZNF432, RPS27L, ZNF567, ENSG00000260479, RNU6-371P,
TRAF3IP3, EIF3I, RN7SL570P, AL354919.1, AC116025.2, CDR2L, ANKRD37, ENSG00000224235, CNOT6L, KAT5, SCAND1, ENSG00000231424, UNC80, PDZD11, ENSG00000267188, ENSG00000266441, KCTD14, ISL2, TRIM59, ERI2, ENSG00000165121, MAP7, ASF1A, PSME2, XPOTP1,
BAG5, ENSG00000258504, JAG1, DTWD1, SLC27A6, LINC00858, ENSG00000279250, ABCB6, AF067845.5, ENSG00000182351, TRAV8-3, SIX5, CDK15, ENSG00000280040, SMAD1, ENSG00000228624, MIR3665, AP2M1, APOB, PTEN, CAMK2G, MIR4512, CLDN7, RNF185, MIR4428,
TRIM23, RNF212, B3GNT4, NEDD8-MDP1, ENSG00000278822, ENSG00000246323, ENSG00000237782, AC002128.1, ZNF767P, IVD, HOXC8, ENSG00000258679, TRAJ28, AL133268.3, ENSG00000227487, FTSJ1, ENSG00000235645, TENT5C-DT, H2AZ2-DT, JPH1, ATXN3, DMXL1, P3R3URF, AL162171.1, PGR,
MTA1, WDR1, ANKRD33BP1, SNHG20, ENSG00000263627, ENSG00000237637, CDK2AP2, ENSG00000269243, AMOT, KIF6, LINC02684, CYB5D1, OXLD1, ZC3H3, RNVU1-14, ABCA8, CLASRP, RNA5SP273, WDR49, SNTA1, CEP63, PET117, ZNF385D, SYBU, ENSG00000228288,
ENSG00000251461, GTF2A1-AS1, SLBP, ROSSALIND, SF3A3, TTN, AL031056.1, SPAG17, DNAJB12, ILF3-DT, IER3, AC126177.3, AC105389.1, KSR2, LRRC8C-DT, AC002470.1, TEX55, LBR, ENSG00000261606, FKBP6, LRP4, CASP7, NFIC, MTF2, LOC101928495,
SORBS1, ENSG00000260641, SLC3A1, GPR4, ENSG00000227803, MIR4673, ENSG00000148362, ENSG00000226819, SLC1A2, RNU7-188P, HLA-A, AC010163.1, TNFRSF10A, SNX18, BTBD8, ENSG00000231991, RHOU, ENSG00000229949, ENSG00000230618, PPIAP93, SCAMP5, MSRB1, HLCS, SNORD99, ARMC7,
TRGV2, FYCO1, ZSWIM1, PPM1M, ENSG00000257488, GTF3C6, RPL13, ENSG00000277112, SEMA4F, TAC3, ARHGAP6, AL359397.1, ENSG00000177738, SPMIP3P1, DRG1, ENSG00000251508, AC124067.4, RUSC1, HAUS3, PRKRIP1, AC004817.3, DLX4, ENSG00000239828, MIR122HG, AC009133.2,
SLC20A1, PHB1, ENSG00000224032, ENSG00000215102, SPECC1-DT, SLC66A1LP, ENSG00000280161, LINC03146, LIN54, ARNT2-AS3, LRTM2, TCF19, ZSWIM9, AL161729.2, CAPN11, DOCK7-DT, CAPRIN2, LINC01886, AC073133.1, MASCRNA, RAD9A, HLTF-AS1, AL139246.5, LOC122394732, AL672277.1,
KL, IL12A, RAB21, ESRG, ENSG00000263963, VAV1, ARMC9, ABCA3, THSD7B, ERCC3, ERCC5, MED13L, AC010536.3, KANK1, SNAPC4, ENSG00000269469, ADGRA3, ADCY5, TCEA1, HSBP1, ZNF7, SACK1G, ZYG11B, CXorf49C, RNF157-AS1,
ENSG00000254481, ENSG00000273171, ENSG00000279840, ENSG00000261549, ENSG00000261608, ENSG00000232445, CHD7, CTDSPL2, LINGO3, NMD3, RNF217, INPP5D, ENSG00000266955, PFKFB3, LOC124903372, RPL32, ENSG00000230415, SNORA84, ZNF664, SPICP4, RCAN1, AMMECR1, ENSG00000258184, LZTFL1, ATP1A4,
CCL17, EYA4, AP001437.1, NKX2-1, MT-TI, ATP7B, MCU, DIP2B, LINC03007, LOC124900217, TRGV7, LINC02044, AL121885.1, ENSG00000253882, ENSG00000257303, HMGB1, ENSG00000256632, CDC14A, ZIC5, MIR3619, EPB41L4A, CENPF, MDM2, ENSG00000236527, OLFML2B,
ZNF738, AL049536.1, TTLL13, MRPL14, CNTN4, TIMP3, ALKBH3-AS1, CDK2AP1, CNOT7, WNK4, ANAPC1, C1orf122, PKD1-AS1, MIR3943, SHCBP1L, MYOD1, PSMG3-AS1, ZNF607, ATP6V1C2, CTIF, STON2, TMEM268, AC022146.2, ENSG00000213543, RNU6-346P,
LOC100533679, PRSS48, COMTD1, HLA-DMB, RNA5SP96, KDELR1, PAQR9, LOC105372253, TENT5C, RAB9BP1, ITM2C, GVINP2, ENSG00000279326, PRIMPOL, ENSG00000213904, ENSG00000151067, SMYD5, ENSG00000220734, ANKRD50, ENSG00000253133, AL161756.1, RASGRF1, CAMTA2, NME2, YARS1,
RAB3IL1, TRIM8, ENSG00000231585, TSPO, SLC16A5, ASCC2, AC010326.3, AC079949.1, ZSCAN25, AC106864.1, MTMR10, ENSG00000258474, PLAAT1, RIPOR2, LINC02015, ENOX1, CIITA, OIT3, ENSG00000279813, CEBPG, AL133520.1, MYL12B, NFIL3, TMC8, DNAJC17,
ARL8BP1, ZNF609, PIAS4, RN7SKP258, MAPT, CACNA1B, SEPTIN5, LINC00863, TNNT3, AC074050.2, HNF1A, NEMF, NEO1, SEPTIN7-DT, OSGIN2, SYNPR, HPS5, BRINP3-DT, LOC124903629, SNORD15A, ZNF843, PDSS1, ENSG00000279376, MADCAM1, TET3,
TRBV7-3, ENSG00000211643, KIF22, ZNF747, TEX41, LOC100506444, AC100863.1, TMEM132E-DT, CYB561D1, RPS15AP5, MTRF1, AP003419.3, ENSG00000196951, CYB561D2, USP48, AL596188.1, SLC35D4, LOC102724135, MAPK6, NRG1, OTULIN, AC067750.1, SYNM, TMCC1, PPIL3,
PSMG2, RRP7BP, TCIRG1, PANX1, NOA1, SNX15, STEAP1B-AS1, PPP1R3B, ABHD8, COG1, AC008875.1, AC026124.2, GFER, AC010547.2, CATSPERE, ENSG00000254733, FTH1P2, AC100778.3, CTSS, AP000892.1, TSKU, MIR3180-4, ENSG00000228917, EFR3B, AGBL4,
SPIB, ENSG00000248145, HOXA13, LINC02882, MIR4645, AL356108.1, CFAP65, ALKBH3, GRHL1, LINC01703, AL137798.1, CCDC74A, MIR223HG, ADAM11, BTBD1, ZSCAN16-AS1, PIK3R6, PHLPP2, MIR301B, MIR4795, FHOD3, ENSG00000119812, AC010761.1, PTGER2, ENSG00000267676,
ENSG00000282278, CLCN3, GDAP1L1, GFI1B, AL357078.1, PPP3CC, CCNT1, ENSG00000213297, GLS, PREP, DNAJB7, ENSG00000267629, TFIP11, FARP1, AC090791.1, DDIT4, ELOB, DLGAP4, MRC1, SLC25A48, ENSG00000240006, LINC01101, IFITM3, ARHGEF17, PRKCA,
ENSG00000219507, AGMO, LINC00473, NCK1-DT, IL6, LINC01523, UGT1A1, PRPF40A, ENSG00000197536, ENSG00000263345, IFT20, ATF7, ATP13A1, TMEM132B, C2orf76, ENSG00000236405, HTR7, CCDC97, ENSG00000267552, KRT13, ENSG00000237955, STX3, AC068189.1, OLIG2, MAOB,
COMMD1, AP1AR, CENPO, AL162258.2, TAMM41, LINC00642, PIP4K2B, CYTL1, ENSG00000156273, CACYBP, HSPA2, ZNF852, DEFB128, AC006357.1, LOC105377730, ENSG00000235166, PPP1R8, AP000474.1, KIAA0319, FZD9, QARS1, ZNF687, GSE1-AS1, ENSG00000226604, PARP4,
TMEM9, NCKAP5, ENO2, TSPAN4, MIR3202-2, SDE2, AF001548.1, PSMG1, LINC02884, KLHL25, APTR, YIPF4, Z92544.2, SNAP91, AP001062.1, ENSG00000231822, SAMD13, LINC01778, ENSG00000268267, LOC105369187, WRNIP1, TEKT5, NUFIP1, MFF, ENSG00000276185,
MED7, LINC02674, FBXW9, MECP2, AL645941.3, FHIP1A, HMGN1P12, ENSG00000275527, PXDC1, LINC02596, DPY19L3, GEMIN8, RANBP2, POLR2G, ENSG00000219529, ENSG00000276718, MIR4421, CHAC1, ENSG00000263873, EFCAB5, EFHD1, NLRC5, TRBJ1-6, EXOC2, AC027801.1,
ZSCAN9, LOC124903667, C8G, PAPOLA, ENSG00000258957, ENSG00000251670, LOC101928335, RNU6-92P, MICU2, TGOLN2, ENSG00000256720, UBE2QL1, ZNF229, CMAS, ENSG00000260498, PRR19, MCFD2, FCHO2, H2AC25, LINC02899, SYTL1, AL391863.1, ENSG00000267595, NPDC1, DPP3,
ENSG00000267261, POLRMT, IMMP2L, CATSPERQ, NRXN1-DT, ARID4B, MARCHF3, AC145423.3, ENSG00000228055, ENSG00000256417, ENSG00000255257, GPR78, LOC392145, ANKUB1, AC125257.2, PMPCB, AC023509.3, ARCN1, LIN28B, ENSG00000230910, GNAS-AS1, ENSG00000266149, VPS37D, TSPAN12, U2AF1L4,
DDX11L2, CATSPERT, PPP2R2A, ENSG00000235013, MIR193BHG, ENSG00000278454, CFAP20DC-AS1, ENSG00000241573, H1-4, ERLEC1, STRN, AC018552.2, BCL2A1, LINC01445, SUSD4, ENSG00000253047, MIR107, RPL7AP8, WDR59, LOC124902727, TMEM167A, ENSG00000223282, PPP1CA, CBL, ATP5F1A,
TEAD4, ENSG00000225046, LRRC7, MYBPC1, AL645608.1, RNU6-494P, POLR3E, COL4A1, LINC01235, PLEKHA3, EIF2B1, AC016526.2, AL596244.1, ENSG00000196433, PIP, ENSG00000250618, LINC01508, GMEB2, ENSG00000197099, AC008250.1, STAT4-AS1, PALD1, LINC02984, C20orf96, IGLV1-40,
FAM240B, ENSG00000244265, ATRN, ANKRD54, LRP1-AS, LOC105370906, NDUFA3, TMEM65, ENSG00000230731, LENEP, ATPAF2, CNNM3, FLAD1, LINC02381, RSF1, PHAF1, OTOA, SERP1, ENSG00000275944, MARCHF9, SART1, LINC02281, AC117394.2, TCEA3, BUD13-DT,
LINC01820, AC019131.1, AC004156.1, METTL14-DT, CDC23, APLN, BTNL9, AP000355.1, IMMP1LP3, TRIM54, ALPK2, PPP2R5C, NUP205, ENSG00000267986, FADS1, LONP1, C4orf36, TMEM114, SERHL2, SIPA1L3, AL117332.1, CFAP65-AS1, SLC10A5, ENSG00000283618, AC092171.4,
SLC25A15, AL136172.1, ADGRG3, CCNYL6, ENSG00000267765, LINC03234, LINC00676, GYPC, FAM181B, ZNF670, ICAM3, ENSG00000276055, MAGED2, TUBA4B, DAO, DGKI, SELENOOLP, RNF32-DT, NKD1, AL080284.1, CTB-30L5.1, SNORD24, RALY, DSCAML1, AZIN1,
CPN2, RPLP0P2, SYNJ2BP, ENSG00000253535, FABP5, LOC124903956, UQCR10, SEPSECS, ENSG00000221571, ENSG00000270248, ENSG00000266920, B4GALNT4, GOLM2, DAPK1, AL359636.1, HAT1, ZFAND4, TSSK6, JAKMIP2, RBM47, ENSG00000258995, TRMT1L, BCS1L, CYP17A1, ENSG00000273004,
MRPS17P3, ENSG00000266929, C1QL1, ATP9B, HEMK2, UBE2B, SERPINF1, LOC124904544, LOC100129616, LOC124902923, CLN6, DNAJC21, SLC25A5P1, ZFY, SLC30A10, PNN-AS1, ZNF878, GOLT1A, ERG, FAM193A, ENSG00000254979, AL592464.2, CDK5RAP1, METAP1, LINC01506,
ANK3, GIMAP6, DPH6-DT, CASS4, AC022188.1, CEMIP2, PDZD8, ASB2, CXCL3, SKAP1, HAVCR2, DENND3, HOTAIRM1, ZNF267, HSPH1, RMI1, ZHX1-C8orf76, ENSG00000253912, TIMM10B, ZNF585B, DEFB121, ENSG00000204188, TGFB3, MTRR, RNY1,
AL162386.2, USHBP1, L3MBTL3, FAM86B3P, DCTD, TSPAN9, C16orf54, TNK1, GCN1, LOC124904721, ENSG00000235586, PEX3, CD163L1, TCIM, BCL6B, TNFSF8, FMO5, ENSG00000253213, MAGEC2, CAVIN3, HLA-V, ENSG00000252200, VPS25, AC090360.1, ENSG00000267446,
ENSG00000237137, LOC127814295, ENSG00000226540, CSKMT, ADPRM, LGALS3, GEMIN2, ENSG00000271680, TNXB, ENSG00000276116, SLC25A16, WIF1, LIFR, DCK, SPINDOC, CNPPD1, SMG6, AC011450.1, ENPP5, C10orf71, SPATA46, DNAJC19, RCVRN, MIR6766, RCHY1,
ENSG00000259579, ZBTB39, ENSG00000233549, CABCOCO1, RPL7AP14, AL354919.2, PLD5, ADAMTS18, RNU1-94P, ENSG00000253338, MIIP, ADAM2, ENSG00000230201, ENSG00000182625, ST6GALNAC5, CIDECP1, ENSG00000230310, LRRC25, VWCE, ZHX3, ACSF2, RNU5F-1, DDX39B-AS1, SRRT, ZNF358,
RPSAP25, ENSG00000281501, RBM12, RNA5SP174, RAB32, AC122694.1, NKX1-2, KICS2, ROCK1P1, INVS, MOG, GRPEL1, LINC01095, RPL7AP47, TTYH2, AC026471.1, SLC34A2, CLCN6, AC008395.1, SDF2, MADD, ENSG00000254244, SEMA5B, EDEM1, NUDT19P5,
ENSG00000283445, AC145285.6, DIXDC1, ENSG00000225975, LINC01504, TEKT1, ENSG00000234494, AL022724.2, HNRNPA3P11, ENSG00000278995, ENSG00000215154, ARHGEF40, SERPIND1, SF3B5, ENSG00000280304, PCDH9, SLC38A2-AS1, AC090630.1, WFIKKN1, EPB41L4A-AS3, PRRG2, ENSG00000279691, TRBD1, CYP4A43P, MAD1L1,
FUT2, ZNF121, SAP30BP-AS1, HRK, MRPS27, ENSG00000227262, SMIM24, C8A, MPZL1, AQP11, ENSG00000272693, ENSG00000235282, TMED7-TICAM2, LEF1-AS1, NF1P12, TDRKH-AS1, TMEM147, ACCS, RNF38, ENSG00000271559, KRTAP5-14P, AL024497.1, ENSG00000246575, MCAM, TBATA,
EFHB, ENSG00000260274, PLCG1, MUCL1, ENSG00000259066, AP1S2, LRP11-AS1, AC016687.2, TRIP10, JAK1, PALB2, AC022007.1, IGFBPL1, SPG21, PREPL, TMEM87B, ENSG00000232903, SLC2A1, EMX1, ENSG00000213755, TMIGD1, XPO5, HRAT17, LINC02011, AL807757.2,
MID1, NLGN1, RNU4-41P, NRGN, STXBP5-AS1, KCNMA1, TYRO3, EHF, SF3A2, FAM242A, RNU6-7, AC074212.1, AP001318.1, LINC00685, H3C11, ENSG00000235200, PCDHGA2, LRRC1, ENSG00000249745, CCDC78, RNF138P2, LINC02275, PALM2AKAP2-AS1, MOV10, LGR5,
FER1L4, TRBJ1-1, CAB39L, MRPL2P1, GLIS2, ENSG00000255872, ARHGEF6, DNAJC24, RN7SL65P, PIGO, ENSG00000233639, CRACR2B, PDE3B, GTF3C2-AS2, ENSG00000261553, CSGALNACT2, ENSG00000254762, RABGEF1, ENSG00000230630, LOC107984851, LINC02724, DPCD, ENSG00000175841, VTN, BRD3,
SLC12A1, ENSG00000255354, SETD6, MAN1A1, SNHG4, ENSG00000223478, RBM43, PEMT, IKBKE, LINC01446, RN7SL491P, DYNC2I2, HES1, AL160004.1, ARMC5, MIA, DNAH12, PTMA, RNASE7, BTBD10, FOXA1, NOC2LP1, PPP1CC, EGR4, ESYT2,
LINC01465, RC3H1-DT, TTC17, FANK1, SDCBP2, ZBTB20, AC092119.2, AC090150.2, ENSG00000278948, POFUT3, FOXK1, WDR7-OT1, PGLS-DT, AC069079.1, ENSG00000248846, GTSE1, SNORC, SELENOH, CARD19, IGKJ1, RIC8B, AC010624.2, RHBDL3, ATR, LOC101928565,
ENSG00000231313, UMPS, ENSG00000248621, ENSG00000279656, ENSG00000232983, AL512380.2, AC011445.1, CNNM4, RPS20P28, ENSG00000275161, SMOX, INAFM1, GPR158, ENSG00000232080, GPR85, ENSG00000213997, NAGK, ENSG00000256982, SUPT16H, ENSG00000229492, ZSCAN5A-AS1, EEF2, GUCA1A, DIO3, FAM221B,
ZNF217, GBX2, AL139807.1, H3-3A, ENSG00000235912, PUS3, ACY1, COL2A1, RSU1, CLDN23, ENSG00000179101, ENSG00000257159, ENSG00000152926, RPL30P12, AC079988.1, AC009654.1, MRM2, MAHAC, AL008723.2, MIPEP, ENSG00000243995, AC015795.1, ENSG00000272657, AC011518.1, HS3ST3B1,
ENSG00000283151, MRPL10, PCGF2, TRPM4, PDZK1, ENSG00000239641, HSPA6, TADA2A, NUPR1, FOXD4, RBM7, MIR199B, RASD1, LOC101928450, MT-TC, PDE2A-AS1, LRRIQ3, FXYD6-AS1, MOGAT3, HMGN3-AS1, OGFOD2, AC104532.2, PLG, CCNJL, AL390816.2,
LRIF1, GH2, FILIP1L, CEP295NL, XPO4, ENSG00000270846, TOLLIP, PGAM4, ADAM18, AC074327.1, INPP5K, ZDHHC3, FAM110A, YAF2, ENSG00000278330, RAB40C, RNF121, LNC-LBCS, ENSG00000272734, GAL, HOXB2, DHX38, LINC02285, AC106028.2, GPI,
ISLR, ENSG00000253676, ARHGAP29, ENSA, GAU1, ENSG00000231565, AC015909.3, MRAS, APC2, ZMAT1, LOC153910, ENSG00000272619, NHLRC2, AC137579.1, RUMY2, NMRK1, OSBPL8, ENSG00000273724, REXO5, HAND2, BIN1, FASTKD4, ABCC4, LOC124904039, ENSG00000228616,
SLC27A1, ENSG00000272104, RPA3, IFT25, COL5A2, LOC105370047, ENSG00000275419, ZNF277, ENSG00000272081, IFT22, ENSG00000227838, TNNT2, NSG2, MOCS2-DT, ENSG00000249412, ACVRL1, ENSG00000251322, HSP90AA1, TFCP2L1, ENSG00000237920, RASD2, ENSG00000225632, SLC16A2, ANO1, ENSG00000237601,
TSPAN19, UGGT1, PCNA, CDK4, LINC00853, DEDD, ATP4A, ZFP42, ITFG2, HCLS1, ENSG00000283189, ENSG00000237662, AC022182.1, LOC124904522, AP004609.1, KCNV1, AL606519.1, MCM6, ENSG00000250330, AC243961.1, MINDY1, RNU6-288P, ABHD14A-ACY1, CSTF2T, RGPD8,
TMEM107, XYLT1, IGFL4, ENSG00000231480, C6orf52, GTF2H2C, HMGA2, GPR158-AS1, TRAF5, IDH3A, SHPK, PITPNA-AS1, MIR4999, GBE1, AL513412.1, NAPG, ISLR2-AS1, ENSG00000279620, EGFL8, ENSG00000275630, LINC00460, IL12RB1, ERAL1, EXT2, MAN2C1,
NDUFC1, PRKAR1B, AC090912.1, ZNF497, ENSG00000231261, SSRP1, ZNF493, RO60, SBF2, C13orf46, TES, TMEM39B, ENTR1, SPINT1, OPRD1, JPT1, ANKRD39, DCTN5, ENSG00000283627, ESR2, ETNK1-DT, ENSG00000244561, SNX5, ZFP36L2, ARL6,
CNTNAP1, ALG5, ENSG00000227163, SND1-IT1, ZBTB3, NR4A2, YAP1-DT, PEX10, INSL4, ZBTB24, ZNF529, ENSG00000278991, DNAJB11, CDRT7, NRG3-AS1, WFDC3, ACOT8, ECHDC1, ENSG00000253981, CHST10, ENSG00000243993, GRK3, RUNDC1, ENSG00000279758, PPP1R1C,
TMEM123, ZNF436, LOXL2-AS1, CDIPTOSP, RBM23, MIR6500, SERPINB5, OCEL1, NUP214, PAWRP1, ENSG00000249916, IGFLR1, MIR7155, HPN, PCNX1, EIF3D, MRPL48, ACAP2, LOC101929536, RPL31P2, ADGRD2, KDR, ENSG00000277192, LRRC37A11P, SMG9,
ARPIN, ENSG00000283549, ENSG00000255968, ENSG00000279982, GEN1, RAD51C, TINAGL1, ARRB2, MRPL42, MIR648, VCAN-AS1, PURPL, NDUFV1-DT, KCNT1, H2BC8, KRTAP5-AS1, ENSG00000259781, KIF16B, SLC27A4, TRDD3, STIL, CPA4, BHLHA15, ENSG00000272346, SCAP

Factor: YY1 (YY1 transcription factor)
